Organism: Saccharomyces cerevisiae S288C
Source: Gene Ontology annotations
Aspect: biological process
Evidence codes: IBA biological aspect of ancestor

Genes annotated directly (1):
- BNA6 (nicotinate-nucleotide diphosphorylase (carboxylating)): involved in, IBA

GO term: quinolinate catabolic process
The chemical reactions and pathways resulting in the breakdown of quinolinate, the anion of quinolinic acid, also known as 2,3-pyridinedicarboxylic acid.
Identifier: GO:0034213
Synonyms: quinolinate breakdown; quinolinate catabolism; quinolinate degradation
Parent terms: is a dicarboxylic acid catabolic process; is a quinolinate metabolic process; is a pyridine-containing compound catabolic process
